Organism: Macaca mulatta
Source: Gene Ontology annotations
Aspect: biological process
Evidence codes: IBA biological aspect of ancestor; IEA electronic annotation

Genes annotated directly (1):
- EPO (erythropoietin): involved in, IBA; IEA

Genes annotated directly: involved in, IEA (18):
CRLF1, CSF2, IFNB1, IFNG, IGF1, IL2, IL23A, IL3, IL6, IL6R, IL6ST, LEP, LEPR, LIF, NRTN, STAT1, STAT3, THPO

Further genes annotated to more specific terms (33):
CD40, CSF2RB, CTF1, CTR9, ERBB4, FGFR3, IFNAR1, IFNAR2, IFNL1, IFNL3, IL12B, IL13, IL13RA1, IL2RG, IL31RA, IL4, IL4R, IL5, IL5RA, JAK1, JAK2, JAK3, LOC106994757, LOC114669853, LOC696117,
SOCS5, STAT2, STAT4, STAT5A, STAT5B, STAT6, TNFRSF1A, TYK2

GO term: cell surface receptor signaling pathway via STAT
An intracellular signal transduction process in which STAT proteins (Signal Transducers and Activators of Transcription) convey a signal to trigger a change in the activity or state of a cell. The STAT cascade begins with receptor activation followed by activation of STAT proteins by kinases. It proceeds through STA dimerization and subsequent nuclear translocation of STAT proteins, and ends with regulation of target gene expression by STAT proteins.
Identifier: GO:0097696
Synonyms: kinase activated-STAT cascade; kinase-STAT cascade; receptor signaling pathway via STAT; STAT signalling pathway
Parent terms: is a cell surface receptor signaling pathway
Child terms with annotated genes: cell surface receptor signaling pathway via JAK-STAT (40)
